Gene set: Caudate_nucleus (part 2 of 2)
Species: Homo sapiens
Database: Enrichr library Jensen TISSUES
Set type: genes or proteins expressed in a tissue or cell type
Resource: http://tissues.jensenlab.org/

Genes, continued:
C2orf69 COXFA4 UNC45A METTL3 SNU13 TRIP6 FGD1 GRB7 PACSIN1 SARS1 FAM168A GAB2 GSTA4 PPP1R13B HS6ST2 SLC22A9 H3-3A RND2 PPP2R5B SLC50A1 TNK2 AHSA2P ARSK ESYT2 LRRC7
FLRT2 DYNLRB1 HLA-E PIN1 AK2 DGCR6 CYP2A13 HSPA12A CD151 C12orf57 UBE2Q2 EXOC3 PRMT1 SRRM2 EPB41L3 BTBD8 FN1 COLGALT1 NCAPD3 SP3 EIF3L EPB41L1 PIP5K1C RNPEP RHOQ
ZDHHC17 RSPH4A ALDH18A1 LRRC59 CPT1A DPP7 SIPA1L2 RPRD2 PMP2 ZNF300 WDR12 BBC3 ALDH2 CDH2 SERF1A SAMM50 PTPRN2 ST18 CLTC PSMB4 ACOT8 UNC80 GATD3 RCN1 DUS2
TMEM92 GAS2 GMFB SNRPA LTA4H NME7 SPAG7 VAMP4 CLDN5 HNRNPM TUB BTF3L4 ITGB4 TXNDC17 SUPV3L1 HDGFL1 MAPT MRPS27 CCDC125 BAIAP2 HECTD1 EPRS1 LHPP ARHGEF17 LRPAP1
CALM2 LRRC4C SNX17 TXNRD2 MAEA MAOB NUP93 HMGB2 SAMD9 UQCRQ SLC28A1 DAZAP1 RGS2 KCNH3 PFDN4 CANT1 PSMD2 RBM26 INPP5E FASN BEX4 FAM111B ZNF721 IRX3 SETDB1
MSRB2 COX6C SACM1L PCDH12 FAM131A MAPRE2 LRRC39 MAPRE3 SLC30A8 RAB8A ATXN10 BTBD3 GUCY1A1 ADD2 PHLDB2 SPMIP4 VBP1 ARPP21 C1QTNF6 SUMO3 ASMTL ACTR1A DHRS1 SLC25A20 SULT4A1
RASSF2 SEPTIN4 TIAM1 PRPF19 RABAC1 EFEMP1 H2AC25 RLIG1 ACP1 RPH3A INTS10 CLSTN3 TMEM160 CFB TIMM8B GAS2L1 METTL14 DAD1 CCT6A SLC4A3 TK2 GNPAT QKI RRS1 ZFAND6
SH3BGRL3 PRUNE2 KRT10 INA CPN2 KLF16 CSPP1 SYT13 SPTBN2 CEP104 DNM3 CIAO2A SETD3 CASP9 PIM2 GABRA2 P2RY6 SELENOT CNR1 HINT1 IDH3B SAT1 TUBB ADRA2C KCNQ2
ANAPC15 TMEM115 RPL18 HNRNPUL1 PEPD ZDHHC19 MTHFD1 PELI1 HIPK1 CPT1B APP C9orf85 SRSF5 SPP1 DYSF BZW2 MRPL18 COL4A2 TBC1D16 GIGYF2 SAP18 ATP2B2 RBMX2 PTTG1IP VDAC1
WDR83 UCP2 MUS81 ATPAF1 RTRAF MED29 KCNT2 SLK NAP1L2 PKHD1L1 PTOV1 ARF1 ZSWIM5 RAB7A ZC3H15 CTNND1 FLOT2 PHC1 PRDM11 CRIP1 LRRC47 RAB3A NEFM HP1BP3 PPP2R5D
MOG SCGB1C1 GLRX5 ARHGAP33 WDR77 GRB10 DUSP8 SYPL1 VPS4B BHLHE41 FBXO16 MAPK8IP1 LRP10 RAB15 VAT1L PCMT1 TPI1 IQSEC2 TSEN15 SHISA3 CYSLTR2 PPP2CB COL16A1 CHGB HDGFL3
ELMO1 TESC PFKFB4 QARS PTPRK RPL5 AGXT2 VIM PKIG MOBP SRRD SLAIN1 UTP23 PFN1 CSN2 GDI1 LDB2 CENPH NBR1 PITHD1 ACSL3 TM2D3 NOL6 AKIRIN1 R3HCC1
BEND5 MTCH1 MYO1F BCL11A USP9X RGS20 PPP1R14A BLTP1 TCEAL1 KIFAP3 ITM2A VPS4A LRPPRC MPP1 CSDE1 OTUB1 ANKRD16 CHMP7 CIMIP2A MCL1 DMRT2 SNRPC TSPYL2 PLPBP PID1
HIVEP2 RAB6B NAA60 NFASC A1CF ERGIC1 GNAS CRYZL1 UBE4B RPL41 MARK4 ANAPC5 MPC2 COX6B1 GJA1 ITM2C ZNF75D FKBP3 MEIS2 RPL35 IWS1 BTBD10 PIP ATP6V1A B3GAT1
HDAC3 EIF3K LARS1 REEP2 TXNIP NNAT DNAJC7 TIGD5 YME1L1 PRKCSH FHIT MAB21L4 TCAF1 MTSS2 SLC25A6 EGFLAM CSNK1E CNIH1 LBX2 COPS6 PDGFC CELSR2 CABIN1 ZFP69 RGS9
AKAP11 YTHDC1 TMCC2 MOB3B SLC66A3 CARNS1 RPL9 ATP6V1G2 ZNF503 MACF1 LPCAT4 RELN SEPTIN8 HSD17B12 DNAJA1 TYK2 CTSF NFYB DLG1 MED15 AKAP12 CLTA SLC25A18 PIP4K2B HSPA1B
EPB41L5 ANXA11 EIF5A HOPX ALK ZNF678 OLFM1 ZNF32 GPR27 OMG TET3 LILRA4 TPP1 H2BW2 RGCC ZCRB1 POTEF MANF RASA1 COQ9 EIF3A GPR6 GAD1 NDUFB1 FOXA3
NUF2 CD72 ZNF207 MYO9A BSDC1 MAPKAPK3 AP1B1 SUCLA2 ATP6V1F COBL GRIPAP1 NGLY1 GABARAPL3 CIDEB DUSP3 ANAPC7 PNPO ADAMTS15 UBE2Z IFNGR1 DNER HDAC7 SNW1 PCBP4 CFDP1
PPP1R1A ATP13A2 GLO1 TADA3 DCAF4L1 OAZ1 ATF4 ISL2 CWC22 RSPH10B EFHD1 AHCTF1 PSAP EIF6 FASTK CCNP TFAP4 DAG1 TLK2 SMIM29 LRIG1 PSMD6 ESRRA PLD3 NKAP
ZMIZ2 MICU1 DDR1 BCAT2 PCF11 HERC4 RAB13 FAM53B PSMC4 MKNK2 RTCB NHP2 IGBP1 HNRNPK MAP1A TFE3 PTBP1 RAB5A RAB10 SRL SEC14L1 YY1 FOXO1 GIT1 KCMF1
JMJD1C WDR55 DDX54 CPTP NAE1 RAD23B ZNF511 KHDRBS3 TUBA1A H2AZ2 GTF3C2 RPS11 ARHGAP21 RASGRP1 ARFIP2 HDAC6 TMEM165 CLNS1A HEATR5A PADI2 HSPA8 L1CAM GSTO1 DDX46 MYC
RSPH10B2 MFSD2A ARHGEF6 TARS2 EFCAB14 RPL26L1 BTBD2 RNF7 COX11 NOP2 ADIPOR2 SGK1 FXYD1 PRR7 TCTN3 MAGEH1 TBC1D4 IRAK1 TMEM176A TSNAX NPM1 GNAO1 SF1 SCN3A SIRPA
VPS26B NBEAL1 SLC2A3 RGL1 H1-0 TRAF7 PTRHD1 POLR3K SUGT1 PTP4A2 TUSC2 MDH2 TAF6 RPS3A OR52K1 PRDX3 RERE SPOCK3 STX17 ALDH9A1 SDHC SEPTIN11 PSMD10 ARHGAP17 ATP1A3
FDPS ISCU RPL23 THOC2 TMEM126B RAMP1 TFRC KCNH6 ABCA8 GPM6A LMTK1 BCOR APBA2 LUZP1 SPOP CLK2 GLRB CENPBD1P IER3IP1 PGM1 KBTBD11 YWHAB MPPE1 CCDC90B GHITM
RPA3 H2AZ1 TLE5 PTRH2 RBM14 LYSMD1 FAM43B VOPP1 BCLAF1 LEMD2 ERGIC3 OXA1L MAP6D1 C1QA ILK PRR4 SLC12A7 ADH4 PC IFITM1 SOD2 CZIB RPL39 LMO2 MFGE8
TLN1 BCL7C CHMP4A HMX1 CNRIP1 WDR82 ZNF181 SPAG17 GTF3C1 EIF3B ZFC3H1 NEBL ENPP2 DECR1 TIMMDC1 ARMC5 RPS23 TRIP12 PITPNC1 SH3KBP1 TAFA4 SCNM1 CAMK2N2 SFXN3 RIDA
SRGN PPP6R1 RPL36A DHX32 HNRNPU CDC20 POLR3H SCRN1 SHISA4 ADAMTS18 QNG1 SCAMP5 CAPS2 LAMC2 EWSR1 CHL1 PICALM ADAMTSL3 ANO8 CTDSP2 ANK3 CHPF2 LENG8 RAB23 EDRF1
ATG3 GPX1 CREB3L2 NUTM2F PTS CLK3 SLCO6A1 SH3BGRL CYRIA PAAF1 VWF AMZ2 ARVCF TTYH1 LONP2 ZFP36 CDRT15 LDOC1 MT4 PSENEN ZC3H4 FTO PFKP GARS1 MINDY3
EML4 RPL4 DEAF1 COX8A SEC24C SLC25A51 LAMB4 POLR2L BRPF1 MYO1D TRIM63 UBE2Q1 PRDX6 FKBP1B PHYHIP SSR2 SLC25A11 TANK PLEKHG5 UBQLN1 SLC12A5 S100B CNTRL MRPL47 FSCN1
CTSD CMYA5 ARL6IP4 GIMAP7 GNB1 RHBDD3 RAPGEF5 GOLPH3 RAN SERPINA3 HNRNPH1 CTSH CAPRIN2 HLTF EPHB3 ST14 TCF4 RPL21 ACAA1 MCCD1 ARL3 ZIM3 CALY GBP4 HSPA1A
MAST2 NPPA RSPH6A USP43 RAB1B SLC30A1 MYO10 USO1 PCM1 FMR1 RNF44 FIG4 TIMM17A CUL1 MON1A CHMP1A DDAH1 AP3S1 TCEAL5 NSG2 LSM4 CEP19 LACTB GSTM3 NUBPL
CCDC85B MTMR6 PHLDB1 AMN PSMD14 SAR1B MMS19 PTPN13 NT5C3B ERBIN RPS14 KIF1C RERG LHFPL6 BNC2 GPR37 FAM162B TCEAL4 MOB4 CEP15 TET2 ARMCX3 MORF4L2 CD164 LMOD3
PRICKLE2 ANAPC13 METTL9 LAGE3 RPF2 TUFM HNRNPUL2 LONP1 PLCB1 RAB9A RPL22 PTK2 ANP32A SRI PGRMC2 HAGHL MMP25 CCER1 PDXK NXPE1 EXOSC7 TMEM184B ZNF384 ETFB SCYL1
HMGN4 EIF3H UBXN6 CLCN7 SECISBP2L XAGE5 AGAP3 UBE2O SLC17A8 RGS4 HNF1B TAF15 SFXN5 RPS28 SPINK4 ANAPC11 MUC19 MAGED1 CKS2 PRKG1 CPSF2 RPS21 AGT DIRAS2 ADAM10
S100A1 CCT7 NDRG4 RPLP1 LAMP5 PLEKHH2 MCM7 PRODH CIRBP SMDT1 ZIC1 SAE1 RAP1GAP EBAG9 MRPS23 NME4 MCCC1 REG3G DCTN6 RBFOX2 NACC1 EEF1D ADI1 MRPS11 ISCA1
UQCRB SECISBP2 NUP210L TBC1D5 ZMYND11 LPL APLP2 ECE1 CLIC4 RNASE1 ENO1 STX8 SMTNL2 NDUFB4 ZC3H11A TSR3 CSTB CYCS GALNTL5 TBC1D17 HK1 ITGB1 LIMS4 CMTR1 SLC66A2
MSH5 MRPS18B GAREM2 CDKN1B ENOPH1 PDAP1 NAA20 TSC22D4 UBL5 CNOT2 SGSM2 TFEB DCDC2 SNX32 C11ORF48 RBBP7 AC115618 DARS1 PGAM1 YIPF2 MMP19 NDUFS5 TMED10 PLA2G4C CD81
SELENOF LMBR1L SUPT5H TNFSF12 FEM1C CHMP5 WNK4 ZNF692 ZNF83 GLT1D1 LYPLA1 KCNN4 PPT1 HDAC8 TNKS2 CNIH4 SERINC1 GRB2 NDUFB5 ALDH6A1 HNRNPC FOXO4 TMEM109 CUL5 LRRTM2
REC114 STARD7 PSMB3 IQSEC1 RBMXL3 SF3A3 ARPC4 RBL2 TNKS HSPA12B NOB1 HDAC2 CETN2 SPDYA CAMTA1 POGK G3BP2 GOLGA3 RANBP1 CSTF3 CBX5 TERF2 LAMP2 DNMT1 AFF4
PRKCB GDF11 SPG11 CDK2AP1 PDHB DDX50 SYT4 CYFIP1 NDUFS1 DNAJB1 MFAP1 VPS28 CRTAC1 CDK5 MRPL11 BTBD6 ZNHIT1 PLEKHA5 LRRC28 RCBTB1 PAM ECH1 MXRA8 RPL24 CLASRP
EXOC1 RPS27A SV2C ETV7 TOMM7 HSP90AB1 VDAC3 MBTPS1 DST CFAP45 STEAP3 MORF4L1 DRG1 SEMA3G ZNF30 FBXO34 FMN1 PDCL2 TMSB4Y FAM133A ALAS1 MARF1 COPB2 NKTR UBA6
ANKRD11 ATP5F1D RPL8 PRDX2 MRPL23 IL17RA NDUFAB1 H3-3B NIFK GINS2 PSMA1 IGSF8 ARPC5 DPY30 ATP5IF1 EXOC3L2 LRRC8A SCNN1A PPP3CA DYNLT1 NPR1 IMMT DXO KCTD12 HSPA9
USP48 RBP4 AP3B1 ZNF786 OPTN ZFR MAPK1IP1L FAM32A CLINT1 RABGAP1 NRGN NCF2 GRINA RBBP8NL HIF1A TOR1AIP2 ARHGAP22 GRIA1 PFDN6 TYW5 IARS2 WBP11 KDM2A FKTN MSRB1
PLLP COPS2 CDC14B AGPAT1 MAP10 LARP7 ATP6V0A1 PNPT1 GOLGA7 HLA-DRA RPS5 EIF3M HPCAL1 UBQLN2 AMT BCAS1 ATP5PD SDK1 CNN3 ZNF579 PILRB TBC1D9B WDR13 DDIT3 ADAMTS19
RCAN2 TPMT CHD8 BROX RBMS1 B4GALT5 ZMIZ1 VIRMA DDHD2 JCAD SLC25A3 COL18A1 NTRK3 RCOR2 CFAP43 PFKL DDB2 ATP6V0E2 CUL3 TF PEF1 MCC PRSS54 AHCYL1 PACSIN2
AKAP8L ATG9A NBEA ICAM1 GLRX2 EML6 USP7 MARCHF4 RBM8A TPT1 TMEM14B CLIP3 ZIC2 PAQR4 HTATSF1 SYCN CCDC9 UCHL1 TSC22D3 ZFAND2B GALNT11 ARHGEF4 GET4 SRRM1 RANBP6
NAT16 PCMTD2 CREB3L3 CCDC117 CRYAB PCNP ACTA2 ALDH3A2 LIMS2 BBLN CCDC92 PLP2 SPTBN4 ZFAND5 C19orf53 RASGRP2 SPTLC1 FBXL14 ZNF331 SRSF6 ETFA FBXL12 HDAC1 ZNF444 MRPL12
ANKRD10 CBX6 SRSF11 DPP9 FBXL2 MFSD2B PSMC3 TIMM9 RAB11A ADAMTSL4 APOL3 NAPA NDUFA10 UBE2B PARL GLT8D1 AGPAT5 ZNF28 PPIL3 LIPJ CCDC120 AGTPBP1 ATP10B SLC7A8 FYRD1
IPO9 DYNC1LI2 LSMEM2 CXCR2 CNOT1 GRN BLVRB TASOR SRSF3 IL18BP TMEM203 SUSD4 SMARCA2 ZBTB22 PSMD4 IPO13 TARS1 SUMF2 CSRNP1 DYNC1LI1 FXYD7 ROCK1 LIMCH1 CD99L2 LIPE
SHTN1 PRMT9 DNAJC6 FKBP15 FXR2 SSR4 ARHGAP4 FBXO41 SNRPD3 SUGP2 ASAH1 TXN TSPYL4 PIGK RAP1B UTP14C NUCB1 PRDM15 BAG1 PRPF8 GABARAP ZNF563 CHD4 WASF2 MBOAT7
RIPOR1 NXPH3 TBC1D14 REM1 IFT46 KEAP1 KCNJ4 EIF3F TMEM18 WDR45B BCL2L13 ECHS1 PLOD3 PDE12 CDK11A CCDC83 TBL1XR1 JADE1 SKA3 C3orf18 MACROH2A1 NOTCH2NLA WNT10B TIPE3 TIMM13
EIF2AK3 COPG1 DDX42 ANKRD42 UBE2D3 HECTD4 BBS2 REEP3 BNIP3 AIG1 RIMBP2 LRP1 RAD23A RSF1 TFPT MITF ACTR3 FAM222B PRRT3 ATP8A1 SCYL2 METTL21A DAB1 GPM6B RALGDS
TAC1 ATP1A2 WDR26 RPUSD3 ACTR1B R3HDM1 SERPING1 PPP1CC GPRASP1 KIF27 NOL7 RBM23 FBXO7 UQCRC2 FUBP3 GSTZ1 RPL6 NDUFB2 PJA1 TOGARAM1 DNMBP ADAMTS3 CYBC1 NCAM1 SV2A
TMEM147 BRD9 NPC2 CD53 MYO9B NUDT1 ARF5 MAP7D1 UGGT2 MAGI3 KRTAP3-2 KLHL9 ELOC C1orf35 PARP1 ATP5PF TMEM263 MOGAT3 OTUD4 LZIC SNPH PRPS1 MMADHC SPMIP5 CBX3
YLPM1 MYBL2 ATP6V0D1 TPD52L2 DRC1 H2AX TAGLN CDK5RAP3 BTNL3 GTF2F1 RIPOR3 GRK6 RPL27 MAP7 GLRX ARHGDIB SCD IVNS1ABP ADSL SYT1 USP22 RNF4 PNKD SERINC3 ZNF75A
EIF2S2 MRFAP1 BTAF1 COMMD3 PLCD3 ATP5MK LAPTM4A GUCY1B1 DDX1 GUK1 NAP1L1 GLUD2 GPC5 FAM234B NOL3 UBE2E2 MBD1 FXYD6 TOP2B CD9 XPO5 BICRA SRP14 ERBB4 CSGALNACT2
KCNA6 NT5C1B FPGS TNPO1 CLTRN FANK1 ASH2L IL22RA2 SPIN1 ITGAL ABCC5 SLC1A3 CALB1 PLA2G2C NOSIP RNF114 CDK19 MRPL24 VPS39 PRSS48 NCSTN PER3 DHRS7 MYO18A EAF1
SARNP IDH3A ME3 PSMC2 CTTN EIF4A2 KMT5C S100A10 PLEK2 EIF3E MYCBP2 ZDHHC5 KIF13A NASP NEIL1 SH2B2 MYH14 PLP1 LTBR DYNLT3 GFOD1 SYNE1 ALDOC UBB CCT4
PIH1D1 ASAP2 UQCRH EPHB4 EFHD2 SBF2 RHBDD2 CBX2 GAPVD1 NDUFB9 LGALS3 SERF1B NOL9 HYOU1 LHFPL2 WDR83OS GABPB2 EVI2A PDIA5 DDX17 SLC38A11 EEIG1 ACTR2 RNPS1 DDRGK1
RPL37A NUMBL C1D SCLT1 NUCLEOLIN CCNDBP1 HLCS ACSL5 RCN2 PAGE3 ARPP19 TENT4A RAB31 SMOX PCP4 LRP3 HNRNPL BUD31 ZBTB18 PRTFDC1 CNDP2 LRCH4 SPTLC3 SLC38A2 FBXO21
PRKAR1B COLGALT2 AGPAT3 ACACA NOP56 PSIP1 CABP1 PTDSS1 TMEM53 RETREG3 EDNRB CAPN12 NT5C STX19 TRIM28 IFI30 61E3 GRPEL2 NONO SRSF9 FGFR3 RER1 WASHC2A NDRG3 LPAR1
VPS72 MICAL2 SLC39A11 CTNND2 SLC1A5 SOBP MPPED1 MYH7B SPCS2 NHERF1 RPS20 IARS1 CNP TNIK DAP3 HRNR MTPN KPNB1 DENR NUP43 NAA10 MIF SHANK3 RPN2 CIAO2B
GABBR1 MEAF6 NLRP1 PSMA5 TERF2IP FAM174A CRCP KIAA1143 SDC4 WNT3A SUCO IQCJ TSPOAP1 DOCK9 ARMCX1 NEK7 MRPL45 TMSB4X SCP2 CDC42BPA SNRNP48 COX14 TMEM44 TMEM196 NARS1
SP8 ZDHHC6 HTRA1 TRIM33 PUM1 ENTREP2 TOP1 SLC35E2A COL9A3 INSIG1 TMSB10 NAXD CDK17 GGCT SELENOW NFU1 RAB3GAP1 RPLP2 NDUFA5 RPL10 CHCT1 PKP4 UGP2 DUSP26 UNC119
DHX40 ARHGAP5 SNAPIN CUEDC2 RNASEH2C NFE2L1 KIAA0930 SV2B NSMF FUNDC1 NOM1 NANS MFF MRPS10 CSNK1A1 ARMC6 CDO1 ABLIM1 MGLL TSC22D1 YBX1 HMX3 ATRNL1 CELF3 ATRAID
MARVELD3 IQGAP1 MAPK8IP2 TXNL1 GMPS TYROBP EVA1A CRELD2 RBPJ DRG2 F3 RING1 RFK SCAF1 PRR13 ALKBH5 USP11 CTSA LSS ACOT7 DDX53 ZFYVE16 COG8 TMED9 ATP6AP2
RDH11 SF3B5 PRCP CREB3L1 RSRP1 ZC3H7B NETO2 PRDX5 PRDX4 UBXN11 MRPL2 RSPO2 SLC9A1 PINK1 SET SCAF11 MTRFR PLEC SACK1A ZNF581 SNRPD2 SUMO1 NEFH NDUFA7 TKT
HOMER1 PSD4 ARK2C GLG1 MAPK6 RHOB KLF2 NIPSNAP1 EIF1 NDUFS8 POLR2A ID4 ZMYND8 ZNF385B PREPL ASPHD1 RXRA FEZ1 DIP2C RTKN ARNT2 NUAK1 PCSK2 FIBP COPS7A
BPHL ARL6IP1 MBP LARP4 C1orf87 MRPL40 ATP11B NAALADL2 TOR3A POLR2J SALL2 NDRG2 ZNF670 LAPTM4B HSPD1 SDC3 TNFRSF21 PXDC1 CSRP1 RGS6 PIPOX RBM6 NCDN CST3 TRIM13
TPD52L1 ZRANB2 PLEKHB1 XRCC1 PLK2 GNPDA1 NKIRAS2 ZNF706 SSRP1 CDV3 HADH RBM22 ATP2B1 RGS14 PTPRZ1 DHX36 FAM107B HNRNPD REV1 DDX24 IGFBP5 KDM4B CCDC18 TTR KIFBP
CMPK2 CNTN4 COMMD7 ZBTB9 UBA1 DOCK3 CUBN NELL2 SMPD4 CTNNA2 DNAI3 CLSTN1 ENTPD3 TMEM87A LHX8 CAPN2 ATP5MC2 ZBED1 PCDH8 APOE NAP1L4 TMEM258 CAPNS1 CCNI BAG3
PNPLA6 PLCXD1 AKR7A2 PTPN7 PRAF2 CAMSAP2 SEMA6A MTOR COPS8 UBXN2B MYCBPAP ARID5B AQP1 ABCC1 KLHDC2 SH3BP5 RPS6KA2 MAGED2 TSPAN3 PSMD13 BAZ2A DGKE TPRN EIF3D FUS
SYNPO GAP43 ACAT2 CREG1 PRRC2C TEX2 SHISA5 PPCS STEEP1 MLF2 FRA10AC1 LMTK3 CAP2 CFAP53 ABAT ANXA6 TSPYL1 CCDC28A FADS1 ARGLU1 TUBB4A ZNF526 MRPL3 PCBP2 SERPINB6
CENPS-CORT MFRP COPS9 RPS6 CHST1 CCDC71 H1-8 SLC22A17 WNK1 INO80 IL6ST BOC PIGP ARSG MRPS5 PRPSAP1 TIRAP QRICH1 TSG101 CAP1 MRC2 GNL1 PER2 SUB1 SFSWAP
GIPC1 EIF1AX NDUFAF3 LSM12 CIMIP2C ASB8 REPIN1 DHX16 MT3 G6PC3 RNF13 ATG13 SYCP3 MAP2K4 RSPH1 ST3GAL5 DDX41 GNG3 WWC1 LAPTM5 FUT8 TRAPPC12 CRIP2 RYBP AP2S1
ENDOD1 LASP1 HPRT1 GNPTG SLF2 PNMA1 FRYL SQSTM1 MAP2K5 OVOL3 EFTUD2 KIF5C RAB35 PRDX1 BCAS2 DBP UBE2M DGKZ GPN1 LSAMP GEMIN5 MXRA7 PPME1 MAST3 CSNK1D
MAPRE1 IQCC HEBP1 EIF4A3 PTPN11 BSPRY CCDC47 GINM1 FUT3 ATOH8 HRAS MRPL9 KIF3B NOAZFP DDX39B RTL6 ADORA2A SEPTIN5 FAM81B AARS2 GET3 MZB1 NRXN2 CCND3 KLK9
EIF2AK1 ANKRD46 TBC1D2 SRP68 LMAN1L OPALIN PAM16 PRRX2 PSMA4 STRAP HSF4 NLGN1 NCAN MPC1 ANKRD31 MIR9-1HG CKMT1A CTSL XRCC6 GALNT17 PLIN3 SNCA PPP2R2B IKZF1 ARL2BP
ARHGAP45 SEC11A PSME1 CLASP2 AWAT1 CNPY2 EXOC7 TAF11 RPAIN TRAPPC8 PDZD2 GLOD4 RCHY1 ATP5MF STX12 TNPO3 LAMA1 CD59 RPN1 AP2B1 MAP2K2 ZNF326 NDST2 ENPP4 PRR12
COX19 NCK2 LIF AKAP8 FMNL2 ZUP1 XPO1 SCAP ETNPPL WDR7 BCL2L2 SNRPB HMOX2 SH3GL2 STRA13 HAPLN2 CFAP298 ANOS1 SNRNP27 TNS1 APC HMGA1 TMUB1 PLD2 CHST9
LPIN2 RPS15 POLR2K KAT8 MAN2A2 GOT1 ENO2 BBX RAPGEF2 STMN4 ZSCAN22 AEBP1 GALNTL6 C1QL1 TMEM50B RIN1 PDCD6 RAB1A CFAP58 VAMP2 CEP20 CCT3 H3BLX2 PATJ CEP128
CNGB3 GRTP1 COPS4 KIRREL2 GTSF1L GGACT EXTL2 NINL CALR KIF23 TMX4 TDRD9 TNS3 LSG1 VCP RIBC1 CAPRIN1 GAMT MYH9 ELOVL5 PAK4 F8A2 MISP NOP10 STXBP1
SRM MPV17 STARD3NL TIMM17B MRPS33 AZGP1 MCAM CLU TMEM150A SERTAD1 VPS37C MARK3 USP33 DNAJB9 PSMD7 SPRED1 RTBDN CALCOCO2 ADAM32 CRACDL PRKAR2B ACTN2 RAB26 ADCY5 FUZ
ATP8B4 IFI35 TPPP KLHL38 CD6 NUBP2 NSMCE4A SYP EXOSC3 ADAM9 GNG7 PSME2 SNRPD1 SEC61B NDUFS2 GJB1 ARF3 HMG20A NIPSNAP2 TLE1 P4HB ADD3 DNAJB6 NAPRT C1orf52
ZDHHC8 OR10G7 TNFRSF10B ANXA1 RGS18 EIF2S1 PPM1G DDX3X MYL6B SLC39A13 ZDHHC7 SLTM ERCC1 DHX30 SCRN3 RHNO1 LAMTOR1 GALNT2 TMTC3 MIIP OLA1 ATP5F1B UBE2N KTN1 THOC7
ACSL1 EEF1A2 ACAT1 COX7C SGSM3 LRRCC1 UBAP2L CASD1 SRP9 ACTR3B PSD3 ELAVL3 BZW1 CARHSP1 KIF13B ARPC2 CORO7-PAM16 PHF6 SCAMP2 ERP29 ATRN MAN2B2 DHRSX FAM50A HMGCS1
PYGO1 CYSTM1 PGRMC1 TLN2 SOX10 SCG2 PSMA2 LITAF TPBG NDST1 DNAJC12 SMARCD1 SEMA4D STAG2 MAP4 MTIF3 NCBP2 SMS PPIB INF2 DPP10 AEBP2 NMB YWHAQ PTPRD
POLR2H IMP4 GRM4 ATP1B3 ITIH5 EPB41L2 RUSC2 C1QB ZNF823 NECAB1 MOSPD3 NRBP2 CACNA2D2 AKIRIN2 FBH1 GLS RGS22 FBXL5 FOXP1 COPA ABI3BP NECAB2 SYN1 SLC29A3 OAT
TEX35 ATP6V1H TXNDC11 AIP PSMG2 USB1 RRBP1 OPCML MGST1 CCDC157 CHAC2 LCMT1 AKR1E2 ATP6V1D FAIM2 SLC44A1 POLB LCN8 SLC47A2 TMX3 DVL1 ATOSB SDHAF1 WARS1 RPL15
SSR1 ZFP36L2 SCN1B PFKFB3 SNF8 CCM2 ANO3 PSMC1 C2CD2L PIK3C2A CLK4 LSM3 ANKRD35 OAS3 MSL1 COL5A3 MRFAP1L1 ESPN ABHD18 DYNLT2 SHANK2 WASF1 CCNG1 LDHA SPINT2
ZNF189 NCOR2 ZCCHC24 TOLLIP SH3GL3 PLAAT4 FKBP1A ALS2CL NR3C1 RRP1 GNAQ MRPS25
